# CLN11 disease

Organism: Homo sapiens
Source: Orphanet rare diseases and associated genes

A rare neuronal ceroid lipofuscinosis characterized by adulthood-onset (13-25 years-few exceptions of earlier onset were reported) retinal dystrophy (notably retinitis pigmentosa), and cerebellar ataxia with progressive cerebellar atrophy. Generalised tonic-clonic epilepsy, myoclonus, dystonia and cognitive decline are frequently observed whereas visual hallucinations, pyramidal syndrome and parkinsonism may be present in some patients. Disease progression may be slower compared to other ceroid lipofuscinosis diseases.

Associated genes (1):
- GRN (granulin precursor): disease-causing germline mutation(s), PMID:32412666 PMID:34733232 PMID:34684815

Identifier: ORPHA:314629
Parent terms: is a Neuronal ceroid lipofuscinosis; is a Progressive myoclonic epilepsy
